Organism: Homo sapiens
Source: miEAA, miRTarBase mature

microRNAs (1):
hsa-miR-335-5p

microRNA set: GOLGA6C
